Organism: Homo sapiens
Source: Harmonizome dataset PFOCR Pathway Figure Associations 2023
Set type: pathway

Genes (10):
- FOSL2 (FOS like 2, AP-1 transcription factor subunit)
- DUSP1 (dual specificity phosphatase 1)
- CREM (cAMP responsive element modulator)
- SLC2A3 (solute carrier family 2 member 3)
- NR4A3 (nuclear receptor subfamily 4 group A member 3)
- NR4A2 (nuclear receptor subfamily 4 group A member 2)
- HMGCR (3-hydroxy-3-methylglutaryl-CoA reductase)
- PDE4A (phosphodiesterase 4A)
- AREG (amphiregulin)
- SOCS3 (suppressor of cytokine signaling 3)

Set: PMC2676892__F3
Chronic Lymphocytic Leukemia and B and T Cells Differ in Their Response to Cyclic Nucleotide Phosphodiesterase Inhibitors (Pathway Figure Optical Character Recognition, )
Study: PMC2676892
Link: https://pfocr.wikipathways.org/figures/PMC2676892__F3.html
